fourth ventricle
Danio rerio, Alliance of Genome Resources curated wild-type expression

Fluid-filled brain cavity. Most posterior brain ventricle.

Identifier: ZFA:0000110
Synonyms: 4th ventricle; hindbrain ventricle; rhombencephalic ventricle; rhombencephalic vesicle; ventricle IV; ventriculus rhombencephali
Parent terms: is a anatomical entity; is a multi-tissue structure; part of hindbrain; part of ventricular system
Child terms with annotated genes: choroid plexus fourth ventricle (1)
Aspect: zebrafish anatomy

Genes expressed here (44):
- adgrv1 (adhesion G protein-coupled receptor V1): (Pharyngula:Prim-5, RNA in situ) PMID:15979825; (Larval:Protruding-mouth, RNA in situ) PMID:15979825; 1 more
- adipor1a (adiponectin receptor 1a): (Adult, RNA in situ) PMID:30843204
- adipor1b (adiponectin receptor 1b): (Adult, RNA in situ) PMID:30843204
- adipor2 (adiponectin receptor 2): (Adult, RNA in situ) PMID:30843204
- atoh1a (atonal bHLH transcription factor 1a): (Pharyngula:Prim-15, RNA in situ) PMID:15716337
- atp11b (ATPase phospholipid transporting 11B): (Pharyngula:Prim-5, RNA in situ) PMID:32344036
- cbsb (cystathionine beta-synthase b): (Hatching:Long-pec, RNA in situ) PMID:29503817; (Pharyngula:Prim-5, RNA in situ) PMID:29503817
- ccdc57 (coiled-coil domain containing 57): (Pharyngula:Prim-5, RNA in situ) PMID:36669737
- cldn5a (claudin 5a): (Pharyngula:Prim-15, RNA in situ) PMID:20080584
- clu (clusterin): (Pharyngula:Prim-25, RNA in situ) PMID:21385939; (Pharyngula:Prim-25, RNA in situ); 4 more
- cndp1 (carnosine dipeptidase 1): (Larval:Protruding-mouth, RNA in situ); (Hatching:Long-pec, RNA in situ)
- fat1a (FAT atypical cadherin 1a): (Hatching:Long-pec, RNA in situ) PMID:15749076; (Pharyngula:High-pec, RNA in situ) PMID:15749076; 4 more
- foxl1 (forkhead box L1): (Pharyngula:Prim-5, RNA in situ) PMID:16980626
- gfap (glial fibrillary acidic protein): (Adult, immunohistochemistry) PMID:32631936
- gfod1 (Gfo/Idh/MocA-like oxidoreductase domain containing 1): (Adult, RNA in situ) PMID:32197942
- gfod2 (Gfo/Idh/MocA-like oxidoreductase domain containing 2): (Adult, RNA in situ) PMID:32197942
- gja1b (gap junction protein alpha 1b): (Larval:Day 5, RNA in situ) PMID:15895415; (Hatching:Long-pec, RNA in situ) PMID:15895415
- grm3 (glutamate metabotropic receptor 3): (Larval:Day 5, RNA in situ) PMID:23047810; (Larval:Protruding-mouth, RNA in situ) PMID:23047810
- lef1 (lymphoid enhancer binding factor 1): (Pharyngula:Prim-5, RNA in situ) PMID:28372831
- manf (mesencephalic astrocyte-derived neurotrophic factor): (Adult, immunohistochemistry) PMID:22898306
- msh2 (mutS homolog 2 (E. coli)): (Hatching:Pec-fin, RNA in situ) PMID:15488992; (Hatching:Long-pec, RNA in situ) PMID:15488992
- ncor1 (nuclear receptor corepressor 1): (Pharyngula:Prim-5, RNA in situ) PMID:19735730
- nr1h3 (nuclear receptor subfamily 1, group H, member 3): (Adult, RNA in situ)
- pcdh19 (protocadherin 19): (Hatching:Long-pec, RNA in situ) PMID:19615992
- pds5b (PDS5 cohesin associated factor B): (Hatching:Long-pec, RNA in situ) PMID:19723591
- penkb (proenkephalin b): (Hatching:Long-pec, RNA in situ) PMID:23348513
- pin1 (peptidylprolyl cis/trans isomerase, NIMA-interacting 1): (Adult, immunohistochemistry) PMID:28426725
- plxnb2a.1 (plexin b2a, tandem duplicate 1): (Hatching:Long-pec, RNA in situ) PMID:20737504
- plxnb2b (plexin b2b): (Larval:Protruding-mouth, RNA in situ) PMID:20737504
- prl2 (prolactin 2): (Adult, RNA in situ) PMID:19584915
- rad21a (RAD21 cohesin complex component a): (Hatching:Long-pec, RNA in situ) PMID:19723591
- sid4 (secreted immunoglobulin domain 4): (Pharyngula:Prim-5, RT-PCR) PMID:15936329
- slc16a2 (solute carrier family 16 member 2): (Pharyngula:Prim-5, RNA in situ) PMID:24877564
- slc2a1a (solute carrier family 2 member 1a): (Pharyngula:Prim-5, RNA in situ) PMID:16543226
- slc6a9 (solute carrier family 6 member 9): (Larval:Protruding-mouth, RNA in situ) PMID:16014722
- smc1al (structural maintenance of chromosomes 1A, like): (Hatching:Long-pec, RNA in situ) PMID:19723591
- smc2 (structural maintenance of chromosomes 2): (Hatching:Long-pec, RNA in situ) PMID:19723591
- smc3 (structural maintenance of chromosomes 3): (Hatching:Long-pec, RNA in situ) PMID:19723591
- smc4 (structural maintenance of chromosomes 4): (Hatching:Long-pec, RNA in situ) PMID:19723591
- snip1 (Smad nuclear interacting protein): (Pharyngula:Prim-15, RNA in situ) PMID:21831412; (Segmentation:26+ somites, RNA in situ) PMID:21831412
- stau1 (staufen double-stranded RNA binding protein 1): (Segmentation:20-25 somites, RNA in situ) PMID:15567725; (Pharyngula:Prim-5, RNA in situ) PMID:15567725
- wnt4b (wingless-type MMTV integration site family, member 4b): (Pharyngula:Prim-5, RNA in situ) PMID:10704875
- wu:fb81g07: (Pharyngula:Prim-25, RNA in situ)
- zfhx3b (zinc finger homeobox 3b): (Hatching:Long-pec, RNA in situ) PMID:29718741
